GO term: DNA replication checkpoint signaling
Species: Homo sapiens
Database: Gene Ontology annotations
Description: A signal transduction process that contributes to a DNA replication checkpoint, that prevents the initiation of nuclear division until DNA replication is complete, thereby ensuring that progeny inherit a full complement of the genome.
Identifier: GO:0000076
Synonyms: DNA replication checkpoint; signal transduction involved in DNA replication checkpoint
Parent terms: is a DNA integrity checkpoint signaling
Child terms with annotated genes: mitotic DNA replication checkpoint signaling (11)
Aspect: biological process
Evidence codes: IBA biological aspect of ancestor; IDA direct assay; IEA electronic annotation; IMP mutant phenotype; NAS non-traceable author statement; TAS traceable author statement

Genes annotated directly (16):
- CDC45 (cell division cycle 45): involved in, TAS PMID:9660782
- CDC6 (cell division cycle 6): involved in, TAS PMID:9566895
- CDT1 (chromatin licensing and DNA replication factor 1): involved in, IDA PMID:14672932; IBA; IEA
- CLSPN (claspin): acts upstream of, IDA PMID:16123041 | acts upstream of or within, IDA PMID:12766152
- DNA2 (DNA replication helicase/nuclease 2): involved in, IMP PMID:22570476
- MDC1 (mediator of DNA damage checkpoint 1): involved in, IDA (has input TOPBP1) PMID:21482717; IBA
- RAD17 (RAD17 checkpoint clamp loader component): involved in, NAS PMID:14624239; TAS PMID:9660800
- RAD9A (RAD9 checkpoint clamp component A): involved in, TAS PMID:8943031; IBA
- RAD9B (RAD9 checkpoint clamp component B): involved in, IBA
- RFC2 (replication factor C subunit 2): involved in, NAS PMID:14624239
- RFC3 (replication factor C subunit 3): involved in, NAS PMID:14624239
- RFC4 (replication factor C subunit 4): involved in, NAS PMID:14624239
- RFC5 (replication factor C subunit 5): involved in, NAS PMID:14624239
- TIMELESS (timeless circadian regulator): involved in, IBA
- TIPIN (TIMELESS interacting protein): involved in, IMP PMID:17102137; IEA
- TOPBP1 (DNA topoisomerase II binding protein 1): involved in, IDA (has input TOPBP1) PMID:21482717; IDA PMID:21777809

Complexes and other annotated entities (1):
- DNA replication factor C complex, RAD17 variant: involved in, NAS PMID:14624239

Further genes annotated to more specific terms (8):
- DONSON (DNA replication fork stabilization factor DONSON)
- HUS1B (HUS1 checkpoint clamp component B)
- TICRR (TOPBP1 interacting checkpoint and replication regulator)
- CDC7 (cell division cycle 7)
- ZNF830 (zinc finger protein 830)
- DBF4 (DBF4-CDC7 kinase regulatory subunit)
- HUS1 (HUS1 checkpoint clamp component)
- NAE1 (NEDD8 activating enzyme E1 subunit 1)
